Somatostatin receptor (SSTR)
Therapeutic Target Database, clinical trial target



Drugs by highest clinical status
Phase 3: 177Lu-DOTA-octreotate (modulator); 177-Lu-oxodotreotide
Phase 2: Somatoprim (modulator); Edotreotide (modulator); FK-962 (modulator); 177Lu-DOTATATE (modulator)
Phase 1/2: 177Lu-labelled DOTA-JR11
Phase 1: 212Pb-labelled DOTAMTATE; AlphaMedix
Discontinued in Phase 2: FK-960 (modulator); SEGLITIDE (modulator); BIM-23268 (modulator)
Investigative: Ilatreotide (modulator)
